# Chrp_77, allen brain

Organism: Homo sapiens
Source: Human Reference Atlas ASCT+B tables
Organ: allen brain
References: Siletti, Kimberly et al. 2022. "Transcriptomic diversity of cell types across the adult human brain." bioRxiv. https://doi.org/10.1101/2022.10.12.511898; https://doi.org/10.1101/2022.10.12.511898

Gene markers (3):
- FOLR1 (folate receptor alpha)
- RP11-690J15.1
- SERPINF1 (serpin family F member 1)

Located in: brain
